# RNA 3'-end processing

Organism: Candida albicans SC5314
Source: Gene Ontology annotations
Aspect: biological process
Evidence codes: IBA biological aspect of ancestor; IEA electronic annotation

Any process involved in forming the mature 3' end of an RNA molecule.

Genes annotated directly (4):
- CAALFM_C202150CA (cleavage polyadenylation factor subunit): involved in, IBA
- PAP1 (polynucleotide adenylyltransferase): acts upstream of or within, IEA
- PAPALPHA: acts upstream of or within, IEA
- CAALFM_C105360CA (non-canonical poly(A) polymerase): involved in, IBA

Further genes annotated to more specific terms (25):
- REX3 (RNA exonuclease)
- DCR1 (ribonuclease III)
- CAALFM_C209160WA (exosome non-catalytic core subunit)
- SUV3 (ATP-dependent RNA helicase)
- LHP1 (Lhp1p)
- CAALFM_C107090CA (uncharacterized protein)
- CAALFM_C106540CA (exosome non-catalytic core subunit)
- CAALFM_C402090CA (exosome non-catalytic core subunit)
- NOP1 (rRNA methyltransferase)
- CAALFM_C500790CA (Nrd1 complex RNA-binding subunit)
- RPC11 (DNA-directed RNA polymerase III core subunit)
- RPS21B (40S ribosomal protein eS21)
- CAALFM_CR02550CA (exosome non-catalytic core subunit)
- CAALFM_C300420WA (tRNase Z)
- ESS1 (peptidylprolyl isomerase)
- CDL1 (Cdl1p)
- CAALFM_C403740WA (exosome non-catalytic core subunit)
- RRP6 (exosome nuclease subunit)
- CAALFM_CR08900CA (cleavage polyadenylation factor subunit)
- CAALFM_C111090CA (cleavage polyadenylation factor subunit)
- CAALFM_C400880WA (tRNA adenylyltransferase)
- CAALFM_C206660WA (exosome non-catalytic core subunit)
- RRP42 (exosome non-catalytic core subunit)
- CAALFM_C101160CA (exosome non-catalytic core subunit)
- CAALFM_C110620WA (pseudouridine synthase)

Identifier: GO:0031123
Synonyms: RNA 3' end processing
Parent terms: is a RNA processing
Child terms with annotated genes: mitochondrial RNA 3'-end processing (3); mRNA 3'-end processing (5); rRNA 3'-end processing (9); sno(s)RNA 3'-end processing (8); snRNA 3'-end processing (10); tRNA 3'-end processing (4); co-transcriptional RNA 3'-end processing, cleavage and polyadenylation pathway (5)
